# Tyrosinase-IN-2

Organism: Homo sapiens
Source: Probes & Drugs

Targets (6):
- ACHE (acetylcholinesterase (Yt blood group)): biochemical pActivity 4.81
- PPO2: biochemical pActivity 6.53
- AMPC: biochemical pActivity 4.2
- RORC (RAR related orphan receptor C): biochemical pActivity 4.8
- MAOB (monoamine oxidase B): biochemical pActivity 5.84
- MAPT (microtubule associated protein tau): biochemical pActivity 4.55
